Organism: Mus musculus (genes given as human orthologs)
Source: Harmonizome dataset MPO Gene-Phenotype Associations
Set type: phenotype
Association: gene-phenotype associations from phenotyping studies of knockout mice
Measurement: association by various assays depending on phenotype

Genes (10):
ITGB2 S1PR5 GFI1 NFIL3 TBX21 IL11RA KLRK1 TUSC2 PIK3CG S1PR1

Gene list: abnormal nk cell differentiation
atypical production of or inability to produce mature lymphocytes that can spontaneously kill a variety of target cells without prior antigenic activation via germline encoded activation receptors, and also regulate immune responses via cytokine release and direct contact with other cells (Mammalian Phenotype Ontology, MP_0008053)
Link: http://www.informatics.jax.org/searches/Phat.cgi?id=MP:0008053
